Organism: Homo sapiens
Source: Probes & Drugs

Targets (7):
- BLM (BLM RecQ like helicase): biochemical pActivity 4.9
- GMNN (geminin DNA replication inhibitor): biochemical pActivity 4.75
- MAPT (microtubule associated protein tau): biochemical pActivity 5.45
- PMP22 (peripheral myelin protein 22): biochemical pActivity 4.37
- SMN1 (survival of motor neuron 1, telomeric): biochemical pActivity 5.0
- LMNA (lamin A/C): biochemical pActivity 4.8
- KDM4E (lysine demethylase 4E): biochemical pActivity 4.4

Compound: D-ribofuranosylbenzimidazole
